microRNA set: endonucleolytic cleavage to generate mature 5'-end of SSU-rRNA from (SSU-rRNA, 5.8S rRNA, LSU-rRNA) (GO:0000472)
Species: Mus musculus
Database: miEAA, GO Annotations indirect mature

microRNAs (7):
mmu-miR-139-5p, mmu-miR-3093-3p, mmu-miR-339-5p, mmu-miR-3971, mmu-miR-466g, mmu-miR-5135, mmu-miR-665-3p
